microRNA set: methionyl-tRNA aminoacylation (GO:0006431)
Species: Homo sapiens
Database: miEAA, GO Annotations indirect mature

microRNAs (38):
hsa-let-7a-5p hsa-let-7b-5p hsa-let-7c-5p hsa-let-7d-5p hsa-let-7e-5p hsa-let-7f-5p hsa-let-7g-5p hsa-let-7i-5p hsa-miR-10a-5p hsa-miR-1252-5p hsa-miR-149-5p hsa-miR-16-5p hsa-miR-185-5p hsa-miR-193b-3p hsa-miR-196a-5p hsa-miR-196b-5p hsa-miR-222-3p hsa-miR-296-3p hsa-miR-3173-3p hsa-miR-3202 hsa-miR-339-5p hsa-miR-3612 hsa-miR-4458 hsa-miR-4500 hsa-miR-4533
hsa-miR-4691-3p hsa-miR-4695-5p hsa-miR-484 hsa-miR-505-5p hsa-miR-541-5p hsa-miR-5582-5p hsa-miR-6079 hsa-miR-615-3p hsa-miR-650 hsa-miR-6740-5p hsa-miR-6891-5p hsa-miR-92a-3p hsa-miR-98-5p
